Churg-Strauss syndrome
Rattus norvegicus, Rat Genome Database disease ontology annotations

A vasculitits that is systemic vasculitis realized as blood vessel inflammation and has symptom asthma along with hay fever, rash and gastrointestinal bleeding.

Identifier: DOID:3049
Synonyms: allergic angiitis; Allergic Angiitis and Granulomatosis; Allergic Granulomatosis; allergic granulomatosis angiitis; Allergic Granulomatous and Angiitis; Allergic Granulomatous Angiitis
Parent terms: is a Granuloma; is a Anti-Neutrophil Cytoplasmic Antibody-Associated Vasculitis
Evidence codes: ISO sequence orthology

Genes annotated directly (6):
- Ccl26 (C-C motif chemokine ligand 26): ISO PMID:21266446
- Gdnf (glial cell derived neurotrophic factor): ISO PMID:9853108
- Gfra1 (GDNF family receptor alpha 1): ISO PMID:9853108
- Il5 (interleukin 5): severity, ISO PMID:22772323
- Stat3 (signal transducer and activator of transcription 3): ISO PMID:22772323
- Vtn (vitronectin): ISO PMID:12126637
